Organism: Mus musculus
Source: Mouse Genome Informatics, Mammalian Phenotype annotations of single-gene genotypes

Genes whose perturbation gives this phenotype (6):
- Ece1 (endothelin converting enzyme 1): Ece1<tm1Reh>/Ece1<tm1Reh> PMID:9449665
- Ednra (endothelin receptor type A): Ednra<tm1Ywa>/Ednra<tm1Ywa> PMID:9449664
- Emx2 (empty spiracles homeobox 2): Emx2<Pdo>/Emx2<Pdo> PMID:15044845; Emx2<Pdo>/Emx2<tm1Pgr> PMID:15044845; Emx2<tm1Pgr>/Emx2<+> PMID:15044845
- Foxc2 (forkhead box C2): Foxc2<tm1Blh>/Foxc2<tm1Blh> PMID:9106663
- Foxi3 (forkhead box I3): Foxi3<tm1.2Akg>/Foxi3<tm1.2Akg> PMID:24650709; Foxi3<em1Ybz>/Foxi3<em1Ybz> PMID:37041148
- Six1 (sine oculis-related homeobox 1): Six1<Cwe>/Six1<Cwe> PMID:19389353

Phenotype: absent incus
absence of the middle of the three auditory ossicles
Identifier: MP:0004318
Parent terms: is a decreased middle ear ossicle number; is a abnormal incus morphology
